GO term: eukaryotic translation initiation factor 3 complex, eIF3e
Species: Arabidopsis thaliana
Database: Gene Ontology annotations
Description: An eukaryotic translation initiation factor 3 complex that contains the PCI-domain protein eIF3e.
Identifier: GO:0071540
Synonyms: eIF3e-containing eukaryotic translation initiation factor 3 complex
Parent terms: is a eukaryotic translation initiation factor 3 complex
Aspect: cellular component
Evidence codes: IBA biological aspect of ancestor; IEA electronic annotation

Genes annotated directly (2):
- EIF3A (eukaryotic translation initiation factor 3A): part of, IBA
- EIF3E (eukaryotic translation initiation factor 3E): part of, IBA; IEA
